Organism: Candida albicans SC5314
Source: Gene Ontology annotations
Aspect: cellular component
Evidence codes: IBA biological aspect of ancestor

Genes annotated directly (1):
- CAALFM_C204730WA (uncharacterized protein): is active in, IBA

GO term: nuclear outer membrane
The outer, i.e. cytoplasm-facing, lipid bilayer of the nuclear envelope; continuous with the endoplasmic reticulum of the cell and sometimes studded with ribosomes.
Identifier: GO:0005640
Synonyms: nucleus outer envelope; perinuclear membrane
Parent terms: is a nuclear membrane; is a organelle outer membrane; part of nuclear outer membrane-endoplasmic reticulum membrane network
